Disease: autosomal dominant cutis laxa 1
Species: Homo sapiens
Database: Alliance of Genome Resources disease annotations
Description: An autosomal dominant cutis laxa that has material basis in heterozygous mutations in the ELN gene on chromosome 7q11.
Identifier: DOID:0070130
Synonyms: ADCL1
Parent terms: is a autosomal dominant cutis laxa
Evidence codes: IAGP association of genotype and phenotype

Associated genes (1):
- ELN (elastin): implicated, IAGP
